Organism: Homo sapiens
Source: ChEA3 tissue library, cervix
Content: genes co-expressed with the factor in samples of this tissue

Co-expressed genes (300):
AC241585.1 RP11-407P15.1 KRT18P34 AC010642.2 CH17-270A2.2 RP11-96L14.7 RP11-27I1.4 MT1JP RP5-875O13.6 RP11-381O7.3 GAPDHS AC245100.1 SMIM2 CATSPERZ KCNN2 GPR61 H1-12P RP11-368J21.3 RPL7P42 STPG4 STPG2 SEMA4G RP11-308D16.2 KCTD11 RP1
HMCN2 RP11-195F19.5 VMA12 GLYCTK ZNF586 ATG101 DYNAP SRA1 RP11-141C7.5 CCDC13 CCNQ RFESD TSGA10IP TMED6 ZNF140 TSNAX-DISC1 MMAA OR7A5 RP11-43F13.1 ERVK3-1 TRIM58 AC092573.2 THTPA MBLAC1 FDPSP7
PABPC1L2A RP11-645C24.4 GARIN4 CCDC183 AC007326.1 C6orf47 IFITM9P ZNF23 MTERF1 ZC3H10 WASHC2EP TRPM5 DMBT1 VIPR2 BET1L RXYLT1 CH17-472G23.2 OR7E47P DOC2GP MRPL46 ABO RP11-305E17.4 FPGT-TNNI3K EIF2B2 XX-FW81066F1.2
FUT4 AQP2 TREH RP11-505K9.3 CT62 RP11-697N18.3 HCG27 FAM174B CH17-53B9.4 TPRXL FAM135B ZNF596 MDP1 TMEM95 MLLT11 GS1-124K5.8 RP11-480D4.4 CENPBD1P LINC00431 TPI1P2 HBG2 CRADD ACKR5 YWHAEP3 KIAA1614
MARCHF10 ANKRD6 TMT1AP1 GLUD1P3 IQCC KDM8 ADAM24P LL0XNC01-39B3.1 EOLA1 RP11-12A20.7 PPP1R1B RP11-745A24.3 AP001187.11 DIS3L2P1 ADRB3 GPS2 LL0XNC01-138C3.2 RP11-6B6.3 RP11-109L13.5 SLC6A2 H3C6 FRG1HP FBXL22 NBPF5P ZNF773
ZNF805 DIPK1B TMPOP2 SETMAR GOLGA2P11 HIGD2B OR8B9P TTLL13 CD99P1 PARG RP11-77K12.5 RP11-864G5.7 WASHC2FP ENDOU TREHP1 SPAAR CROCC2 RP11-84A14.6 PCBP2P1 RP1-283E3.4 H4C10P SSR1P2 EPB42 H2BC1 DIO3
CALR3 TUNAR MYOT SLC5A1 OR10J6P RPL3L SLC38A3 NSUN6 FBXO47 RP11-697E2.6 AL358852.1 SHISAL2A RP11-402P6.9 STK16 RP11-65N13.6 H2AC1 CLDN10 OVCA2 RP11-763B22.3 RP11-848P1.9 PA2G4P4 RPL23AP2 HSPA14 SLC9C2 RP11-100G15.12
ZNF512 NENFP1 CRHBP OR2C3 H2BC6 WDR38 RP11-504P24.3 SCG3 LRRC37A6P RBBP4P2 BP-2189O9.2 GFOD3P C1QTNF9 ADIRF MTTP ANKRD20A5P NKAPP1 XX-CR54.1 PARP8 VSTM2A KLRA1P TUBA4B SACK1C TMC3 AC006116.20
AC004381.8 DPPA2P4 CLRN1 POLR1E ADCY4 NRN1L AC012501.3 TPTEP1 NBPF3 AKAP17BP CYP4A11 MEMO1P4 ACSM5 RP11-173M1.5 RP11-454P7.3 OGFOD2 RP5-1021I20.4 ACSM6 KCNIP4 AC009120.3 R3HDML RP11-23J9.6 OR5BK1P KCNJ10 RFX4
RP11-403P17.5 SFTA2 LRCOL1 MRPS31P4 ERICH6 SLC35F4 GDF9 SEPTIN14P19 RP11-69H7.2 BMS1P4 MGAT2 GNRHR TPTE2P1 RP11-574E24.3 RP11-495P10.10 CCDC28B CFTR RP11-478C6.2 RHEX RP5-937E21.8 HLA-W ENO4 PDZK1P1 VPS11 RNY4P13
TSTD3P SUGT1P1 FBXL13 IQUB CFAP57 GUCY1A2 CCL27 ALG1L2 RP11-50E11.2 RPL23AP34 AC090958.1 RP11-200A13.3 YWHAEP7 NRXN1 XXBAC-BPG181B23.6 UPP2 RP11-119D9.4 RP11-353N4.5 MCMDC2 PAH AIFM3 TTC36 CPA2 CCDC196 THBS3
RP11-73B2.6 BP-2171C21.2 XXBAC-BPG32J3.20 PLGLB2 CSPG4P11 AC092835.2 MS4A15 RAB6C-AS1 RP11-98L12.2 TULP1 FLT4 AC130709.1 NAA60 ANKRD20A17P ARSL LAMP5 RP11-472I20.5 RPL13 CEACAM20 ENPP7P1 PCBP3 RP11-145E5.5 RP11-611O2.3 WFIKKN2 GPR79P

Transcription factor: ZNF717 (zinc finger protein 717)
